Therapeutic Target Database, literature-reported target

Drugs by highest clinical status
Investigative: S-OOPP (inhibitor); CCP (inhibitor)

Function: Degrades bioactive fatty acid amides to their corresponding acids, with the following preference: N- palmitoylethanolamine > N-myristoylethanolamine > N- lauroylethanolamine = N-stearoylethanolamine > N- arachidonoylethanolamine > N-oleoylethanolamine. Also exhibits weak hydrolytic activity against the ceramides N- lauroylsphingosine and N-palmitoylsphingosine.
EC number: EC 3.5.1.-
Class: Carbon-nitrogen hydrolase
Synonyms: Nacylsphingosine amidohydrolaselike; Nacylethanolaminehydrolyzing acid amidase subunit beta; NAAA; Acid ceramidaselike protein; ASAHlike protein
Gene: NAAA
Target: N-acylethanolamine-hydrolyzing acidamidase (NAAA)
